Organism: Homo sapiens
Source: Harmonizome dataset DisGeNET Gene-Disease Associations
Set type: disease
Association: gene-disease associations curated from genetic association studies
Measurement: genetic association by data aggregation from genome-wide association and other genetic association studies

Genes (7):
IL1A IL1B IL1RN IRAK1 TNFRSF11A TNFRSF11B VDR

Gene set: Resorption Of Apex Of Tooth Root
Link: https://www.disgenet.org/browser/0/1/0/C1290638
